Pathway: RNA Polymerase III Transcription Initiation From Type 1 Promoter
Species: Rattus norvegicus
Database: Reactome, Enrichment Map gene sets
Identifier: 10184085
Note: members projected from human orthologs

Genes (26):
AC109542.1 Bdp1 Brf1 Crcp Gtf3a Gtf3c1 Gtf3c2 Gtf3c3 Gtf3c4 Gtf3c5 Gtf3c6 LOC120098305 Polr1c Polr2e Polr2f Polr3a Polr3b Polr3c Polr3d Polr3e Polr3f Polr3g Polr3gl Polr3h Polr3k
Tbp
